# N-propylnorapomorphine

Organism: Homo sapiens
Source: Probes & Drugs

Targets (22):
- ALDH1A1 (aldehyde dehydrogenase 1 family member A1): biochemical pActivity 4.65
- DRD1 (dopamine receptor D1): biochemical pActivity 8.45
- DRD2 (dopamine receptor D2): agonist; biochemical pActivity 8.2; cellular pActivity 8.86
- DRD3 (dopamine receptor D3): biochemical pActivity 8.45
- DRD4 (dopamine receptor D4): biochemical pActivity 8.45
- DRD5 (dopamine receptor D5): biochemical pActivity 8.45
- FBXO3 (F-box protein 3): biochemical pActivity 4.9
- FFP: biochemical pActivity 4.25
- GFER (growth factor, augmenter of liver regeneration): biochemical pActivity 8.05
- GMNN (geminin DNA replication inhibitor): biochemical pActivity 4.7
- HPGD (15-hydroxyprostaglandin dehydrogenase): biochemical pActivity 5.65
- KDM4E (lysine demethylase 4E): biochemical pActivity 4.65
- KMT2A (lysine methyltransferase 2A): biochemical pActivity 4.5
- LMNA (lamin A/C): biochemical pActivity 4.82
- MAPK1 (mitogen-activated protein kinase 1): biochemical pActivity 4.4
- MAPT (microtubule associated protein tau): biochemical pActivity 4.75
- MEX-5: biochemical pActivity 5.51
- MTOR (mechanistic target of rapamycin kinase): cellular pActivity 4.58
- PMP22 (peripheral myelin protein 22): biochemical pActivity 4.37
- POS-1: biochemical pActivity 5.25
- TDP1 (tyrosyl-DNA phosphodiesterase 1): biochemical pActivity 4.8
- TH (tyrosine hydroxylase): biochemical pActivity 6.52
